# regulation of transcription factor import into nucleus (GO:0042990)

Organism: Caenorhabditis elegans
Source: WormEnrichr library GO Biological Process AutoRIF Predicted zscore
Set type: genes predicted for the term from their co-expression with genes already linked to it

Genes (200):
dlk-1 tsp-7 unc-49 snt-5 apt-9 T12A7.2 unc-16 F09E5.12 mec-9 saeg-1 unc-43 R06C1.6 exc-7 dkf-2 nep-11 sipa-1 ceh-18 dop-2 twk-43 unc-11 cpna-5 hsp-110 pkc-1 unc-26 F28E10.1
nep-26 F44G4.7 nlp-14 flp-9 mef-2 tent-5 npr-23 akap-1 dmsr-8 osm-10 lgc-39 unc-53 daf-7 T04C9.1 rpi-2 tax-6 tag-180 shl-1 srsy-2 R02F11.2 nhr-88 kin-1 pde-4 F57C7.4 F20D6.8
npr-14 lec-3 shk-1 madd-4 tig-2 unc-80 unc-103 cha-1 F21C10.3 F10E7.9 flp-19 T28D6.5 R13H7.2 pghm-1 nssp-70 Y102A11A.9 kcnl-1 glr-1 pdf-1 C26D10.6 gfrl-1 fos-1 gsa-1 hif-1 dop-3
jip-1 jun-1 clh-2 rga-6 marc-5 exp-2 tmem-132 dgk-5 arrd-6 R13H4.5 C13G3.1 arcp-1 glr-5 dop-5 klu-1 unc-13 jnk-1 npr-28 unc-41 ckk-1 bug-1 unc-23 ark-1 unc-14 pdfr-1
acr-5 F21D12.3 unc-94 F32B5.7 unc-25 unc-77 ift-139 amt-3 Y73F8A.5 cah-2 pitp-1 ZC581.9 nlp-99 K02F2.5 lgc-38 mfsd-6 lim-9 ilys-4 lite-1 frm-8 sol-1 DH11.5 par-1 clip-1 pde-1
kcnl-3 vhp-1 unc-58 tpan-1 osm-3 ZK470.2 xbx-9 scd-2 gbb-2 pac-1 glb-24 ilcr-1 mnk-1 unc-79 T13H5.1 ZK54.3 lron-5 K05F1.6 rbf-1 sphr-1 lron-6 inpp-1 camt-1 nlp-21 F07C6.4
kin-29 tyra-3 ser-3 lin-59 nca-2 slo-2 K02A6.3 scpl-1 T06G6.3 lgc-31 F37A4.6 dyn-1 unc-36 gar-2 nhr-1 cka-2 Y54G2A.26 ZC443.4 qui-1 abts-3 T27A10.2 cutl-15 trk-1 ZC239.6 mec-18
F32B5.6 nac-3 fbxa-24 nrx-1 plc-1 unc-2 mdl-1 ZK1307.7 twk-13 C34B4.3 snet-1 C34B4.2 ckr-2 daf-5 snt-4 npr-18 C33A12.4 VM106R.1 B0222.1 mpz-1 sbt-1 gpr-158 acr-6 W05F2.7 exp-1
